Gene list: PMC5922990 F6
Species: Homo sapiens
Database: Enrichr library PFOCR Pathways 2023
Study: PMC5922990
Set type: genes read from a pathway figure of a published paper
Resource: https://pfocr.wikipathways.org/

Genes (9):
CAT SMAD3 SMAD4 MAF FAS SMAD7 FADD CCN2 BAX
